# Anti-integrin antibody positivity

Organism: Homo sapiens
Source: Human Phenotype Ontology gene annotations

The presence of autoantibodies (immunoglobulins) in the serum that react against an integrin. Integrins are a family of cell adhesion molecules with 24 known integrin heterodimers. Integrins transduce mechanical and biochemical signals from fibrotic extracellular matrix into the cell, activate latent TGFbeta, and subsequently modulate fibroblast adhesion, migration, and growth.

Genes with this phenotype in their diseases (1):
- DOCK11 (dedicator of cytokinesis 11): autoinflammatory disease, multisystem, with immune dysregulation, X-linked (OMIM:301109, 1/8)

Identifier: HP:4000025
Parent terms: is a Autoimmune antibody positivity
